negative regulation of apoptotic process
Macaca mulatta, Gene Ontology annotations

Any process that stops, prevents, or reduces the frequency, rate or extent of cell death by apoptotic process.

Identifier: GO:0043066
Synonyms: anti-apoptosis; down regulation of apoptosis; down-regulation of apoptosis; downregulation of apoptosis
Parent terms: is a regulation of apoptotic process; is a negative regulation of programmed cell death
Regulates: negatively regulates apoptotic process
Child terms with annotated genes: negative regulation of muscle cell apoptotic process (20); negative regulation of myeloid cell apoptotic process (3); negative regulation of glial cell apoptotic process (7); negative regulation of neuron apoptotic process (70); negative regulation of apoptotic process in bone marrow cell (2); negative regulation of execution phase of apoptosis (3); negative regulation of epithelial cell apoptotic process (8); negative regulation of leukocyte apoptotic process (22); negative regulation of fibroblast apoptotic process (2); negative regulation of endothelial cell apoptotic process (22); negative regulation of anoikis (12); negative regulation of mesenchymal cell apoptotic process (1); negative regulation of apoptotic signaling pathway (141)
Aspect: biological process
Evidence codes: IBA biological aspect of ancestor; IEA electronic annotation; ISS sequence or structural similarity

Genes annotated directly (4):
- DSTYK (dual serine/threonine and tyrosine protein kinase): involved in, IBA; IEA; ISS
- HPN (hepsin): involved in, ISS; IEA
- MED1 (mediator complex subunit 1): involved in, IEA; ISS
- TFAP2B (transcription factor AP-2 beta): involved in, IBA; ISS | acts upstream of negative effect, ISS

Genes annotated directly: involved in, IEA (224):
PIDD1, COPS5, RIPK1, SIAH2, DNAJC3, PPT1, WNT1, EGR3, NUGGC, ASCL1, LOC698692, CTNNB1, THBS1, PPIF, BARD1, BRAF, SRC, COMP, CX3CL1, FFAR4, TP53, MMP9, HYOU1, CD74, DDIAS,
ANGPTL4, NPM1, SFRP1, TAF9B, PRKAA2, TBX3, LTK, LOC100427847, PRDX3, GCLC, MYDGF, MRE11, FSTL1, PINK1, NR1H4, DYRK3, FMN2, PHIP, HMGN5, YME1L1, POU4F1, RELA, RPS6KB1, NUP62, XBP1,
FIGNL1, CHD8, DDX3X, SHC1, FLNA, GREM1, PRKCZ, F7DC82, PROK2, TEK, ASNS, MICAL1, PAK2, CARD14, IFIT3, CLN3, FANK1, LOC716081, HTR2B, LOC722781, LOC715953, EPO, EVI2B, PSMD10, HTT,
PRELID1, FOXE3, FLT4, ZNF830, DSG2, AVEN, DNAJA1, TNFRSF18, OSR1, PRKCI, CBL, SOX10, HSPA5, CD38, PRKDC, SERPINB9, CAAP1, ATF5, GMEB1, SIRT1, KLHL20, PDPK1, DHRS2, APIP, NTRK1,
OPN3, WFS1, MT3, IL6, HIPK3, RNF144B, BCL2L12, KDR, PKHD1, CD40LG, NCKAP1L, RASA1, FAIM, LOC722779, CAT, RPS6KA1, ITCH, HCK, FOXO1, LEF1, MGMT, SMAD6, TMBIM6, WNT5A, SMAD5,
MDM2, VTCN1, BABAM2, LOC114669858, BCL3, SERPINB2, RAF1, PLK3, MYO18A, IFI6, BAD, TFRC, CSF1R, SPRY2, BAG1, PRDX5, HDAC1, LOC700564, PTGS2, PTK2, NTSR1, CIAPIN1, PDCD10, HIP1R, SND1,
SIX1, NAA38, ANGPT4, A0A5F8AJF2, PLK1, PIK3R1, MTDH, SOX8, ANKLE2, PROC, SUPV3L1, CITED2, PAX2, VEGFA, WNK3, GATA6, PRMT1, PLK2, LACRT, FXN, PAGE4, CDK1, IGF1R, TMIGD1, ARAF,
PRLR, LOC715996, TREM2, AVP, CD44, IER3, GCG, GOLPH3, MAPK7, HAX1, AGAP2, PRKAA1, MDM4, NAIP, SIX4, PHB2, CREB1, PTK2B, TENT5B, NIBAN2, NUAK2, GATA1, NOL3, ANGPT1, OPA1,
HSP90B1, MAGEA4, SHH, CIB1, PLAUR, CLEC5A, LOC100425959, DAB2, ZNF10, GLO1, SON, CTH, ZFAND6, PSEN1, SNCA, GRK5, PRAP1, LAMTOR5, GATA4, BNIP3L, TMBIM4, KIF14, RPS6KA3, ZNF16

Genes annotated directly: involved in, IBA; IEA (26):
WT1, EGFR, SH3RF1, CRYAB, HYPK, CAPN3, NAA35, TRIAP1, SH3RF2, MIEN1, PIM1, BIRC2, FATE1, AXL, TAPBPL, GAS6, BCL2L10, AKT1, ARHGAP10, RHBDD1, H9H3J4, BCL2A1, SPHK1, BCL2, CRYAA,
BIRC5

Genes annotated directly: involved in, IEA; IBA (10):
API5, BCL2L1, BIRC6, ERBB4, HGF, IGF1, MCL1, PIM2, PIM3, XIAP

Genes annotated directly: involved in, IBA (31):
ERBB3 LOC694887 TSC22D1 BOK SH3RF3 HSPB1 A0A5F8A759 LOC698256 TFAP2A LOC114675515 TAX1BP1 HSPB2 FAS CASP16 LOC693785 BAK1 CERKL LOC702864 HSPB6 BAX LOC713572 PTMS AKT3 UBE2Z A0A5F7ZKU6
A0A1D5QAM1 PTMA ERBB2 LOC701473 BIRC7 BIRC3

Genes annotated directly: involved in, ISS (5):
SOX9, MYC, HMGA2, AHI1, ANG

Further genes annotated to more specific terms (188):
A0A1D5QE29, ACAA2, ACKR3, ACVR1, ADRB2, AK6, ALOX12, APOH, AR, ARG2, ATAD5, ATF4, ATP5IF1, AURKB, BAG3, BAG5, BCL10, BDNF, BMP4, BRCA1, CASP8, CCAR2, CCL19, CCL21, CCL5,
CDKN2D, CFLAR, CHL1, CLU, CNTF, CNTFR, CREB3, CRLF1, CSF2, DFFA, DIPK2A, DLL1, DNMT1, EN1, EN2, ESR1, F2R, FADD, FAIM2, FGA, FGB, FGF20, FGG, FOXB1, FOXP1,
FZD3, FZD9, G2E3, GATA2, GATA3, GDNF, GHITM, GPR35, GPRASP3, GPX1, GRIA4, GRN, GSK3B, GSTP1, HAND2, HCLS1, HERPUD1, HIF1A, HMOX1, ICAM1, IL10, IL13, IL1B, IL27RA, IL4,
IL6ST, IRS2, ISL1, ITGA5, ITGA6, ITGAV, ITGB1, KDM1A, KDM2B, KLF4, KRIT1, LGALS3, LILRB1, LOC106994967, LOC114669859, LOC708234, LOC713693, LOC720054, LRP6, LRRK2, LYPD3, MAEA, MAPK8IP2, MARCHF7, MAZ,
MDK, MERTK, NDNF, NEUROD1, NFATC4, NFE2L2, NKX2-5, NME5, NOC2L, NONO, NOTCH1, NPPC, NR4A2, NTF3, NTF4, NTRK2, PAK4, PARK7, PARL, PEA15, PF4, PIK3CA, PIP, PLA2G3, PLXND1,
POU3F4, PPARGC1A, PPEF1, PPEF2, PPIA, PPP1R10, PRKCA, PRKCD, PRKCH, PRKCQ, PRKN, PSME3, PTCRA, PTPN1, PTRH2, PYCR1, QARS1, RACK1, RAD51D, RAMP2, RETREG1, RFFL, RNF34, SCG2, SEMA3E,
SERPINB13, SERPINE1, SFRP2, SLC1A1, SLC35F6, SNAI1, SNAI2, SNX6, SOD1, SOD2, ST3GAL1, SYVN1, TAF9, TERT, TGFBR1, TLE1, TMBIM1, TMEM161A, TNF, TNFAIP3, TNIP2, TOX3, TPT1, TRIM32, TSC22D3,
TYRO3, UNC5B, URI1, VPS54, VSTM2L, WNT16, YAP1, YBX3, ZC3H12A, ZMYND11, ZNF304, ZNF385A, ZPR1
